Factor: Q02080 (part 3 of 4)
Species: Homo sapiens
Database: GTRD 20.06
Method: at least one ChIP-seq meta-cluster of the factor in the promoter, -1000 to +100 bp from the transcription start site

Bound genes, continued:
RICTOR, ITGB7, MIR3945HG, ENSG00000278144, LENG8, PLA2G4C, GOLGA3, EBI3, AC073530.1, LSM6, PCYT1A, AL133551.1, CEP128, NPM2, TGIF1, GPSM3, SENCR, MMP2, LRP3, ANKRD37, SNX6, CSTF3-DT, RFC1, C20orf204, DGKA,
ENSG00000224565, EIF1B, SEC23IP, PRPF18, NAA20, CDKN2A, AP2M1, PRKCE, AGRN, AC124067.2, MDGA1, SORBS2, SNHG5, AP000432.1, ZNF770, SLAMF8, SPAG17, ENSG00000258376, FEZF1, DAZL, ENSG00000224311, PRKDC, XPO6, LINC01480, ENSG00000261202,
GPR18, BCAP31, FDX1, STX12, MOB4, ARRDC3-AS1, OXSM, TTLL8, H2BC18, CABLES1, OTX2P2, ELAPOR1, EN2-DT, ZMIZ1-AS1, SND1, ZBBX, KATNA1, KRTAP5-14P, NEMP1, ENSG00000250494, KLHL27, NLRP11, PLD3, ARHGEF3, WDR3,
ENSG00000230866, TOR3A, CDCA2, TMEM200B, SLC4A8, FANCG, AC055811.3, CALHM4, CCDC6, AL139288.1, ENSG00000224220, NAA35, RABEP1, ENSG00000266905, CAB39, ODR4, TTC13, GH1, CPNE1, LIMS1, LILRB4, ENSG00000244301, ENSG00000279155, TSLIG1, CIART,
EDDM3B, FOXP1, ENSG00000269961, ICAM5, CLEC2D, PRRC2B, RIPOR2, VMA12, HAVCR2, ADNP, COQ5, IFIT1, JADE2, CFAP54, ZNF142, ZC3HC1, ENSG00000250740, CDK6, CFAP276, ENSG00000224647, WAS, TLR1, FXYD2, ELL3, ENSG00000216331,
SGO1, SNX22, MIR3934, AC027644.3, SLC30A5, HOXC5, ENSG00000280221, RASSF3, AC078846.1, PATL1, BRCA1, MITD1, CCDC28A-AS1, CENPW, TRIP11, EMC4, DCLRE1B, NOSIP, CCDC15, AC055811.1, DEUP1, GALK1, RNF38, GADD45A, CCNDBP1,
ENSG00000256717, AC005537.1, TP63, RPL38, NXPH3, CHD2, GSDMC, AC010761.2, CD163L1, INO80E, IPO5, HLA-DPB1, RRBP1, NQO1, C2CD5, ZNF225, NCKAP1, GBA2, LUC7L3, LOC124907725, POLR2J, PLS3, RDH10, GCSIR, COMMD2,
ALDH1A2, LINC00933, ARPC3, ENSG00000239969, RBPMS, ENSG00000274760, DCDC1, SPECC1, TMEM116, ENSG00000277465, PKHD1L1, ZNF808, ENSG00000181222, C12orf57, FEM1B, FRMD8, CCDC74A, SLC2A13, GGA1, MFSD6, RPL27A, KCTD5, MTR, PELP1-DT, ENSG00000236777,
PBK, ZNF892, MBD5, MINCR, RAD21, ACAD10, ENAH, POLDIP2, SEC22B, SLC30A6, CCDC162P, LTA, ST6GALNAC4, MREG, RN7SL38P, STON1, TMEM80, ZNF473, AC243960.1, MAP3K4-AS1, UBE2E2-DT, NFKBIL1, DPEP2, EPC1, EEF1A1P36,
FAM131C, CIRBP, SUGT1-DT, AL161756.1, AC087388.1, SLCO3A1, TRAPPC2L, ENSG00000267484, LRRC56, SLC16A6, DNAI7, ASNS, ENSG00000279229, MASP1, DCTN6, FER, ENSG00000224157, LRBA, SNRNP70, TTTY15, YIPF5, GGACT, HNMT, GVINP2, FBXO15,
IL6R-AS1, RN7SL2, ST8SIA4, NEUROG2, MCM3AP, RPRD2, KIF3B, DOCK8, UBE2D2, CCND3, RBPJ, BUD13, FMC1-LUC7L2, SLC27A5, OR2AD1P, CCDC159, FARP1, AC005229.4, TMBIM4, USP30, AFF3, ENSG00000249333, AC008840.1, AC113615.1, NACC1,
CD226, SLC3A2, VCF2, ENSG00000257327, ENSG00000236698, FBXL9P, SNORD101, CAPZA2, ZNF321P, SEH1L, SLMAP, SNRPA1, LOC101928295, ABHD12, PIDD1, SUPV3L1, AC007849.1, C22orf46P, MTND2P17, AL356488.2, MIR3150BHG, KIF2A, ENSG00000280331, FSBP, ATP5PF,
LMNB1, ZNF84, NIBAN3, LOC101927557, LSM8, ZNF786, AC009570.1, CDC20B, ZNF781, MYO1C, ZNF514, HSCB, PRICKLE1, SCARNA17, FUOM, ENSG00000269307, VTA1, RNF166, ENSG00000230138, URGCP, DVL3, AL359922.2, AC099811.1, ENSG00000255518, JAML,
CXXC5-AS1, LOC101927253, UTP25, EXOSC8, TRAV9-2, EMC1, TRGV9, NTNG1, ZKSCAN7, BATF3, BMP3, SNORD25, CACNA2D1, MIR2113HG, COX20, BAG3, NDUFS5, TXNRD1-AS1, GPRC5D, SDR16C5, RPTOR, TRIM5, LINC02669, ST3GAL5, PROSER2-AS1,
GART, SNRPA, ATP2C1, PDE4D, NAA38, ZFYVE26, HLA-DQA1, MTNAP1, SMIM15, ODF2L, MRPL1, DENND3, MIR638, DIO2, CMTM2, PJA2, ANAPC13, SCFD2, HELZ2, SSX2IP, PHF3, AC137894.1, CACNA1D, RIC8B, NBAS,
ADPRHL1, EIF5B, NUCB2, TOB2, NCOR2, SNORD95, GTF3A, SNORA48, BORCS5, DST, ENSG00000159239, AP2B1, ADAT3, B4GALT6, SLC33A1, KIF23-AS1, TIPRL, RNA5SP481, AL020994.1, ENSG00000279775, LINC02572, PDLIM5, MYOF, GNG12-AS1, CERT1,
SENP8, AL158071.4, ARMC8, ENSG00000260927, REPIN1, TP53I11, AP002358.1, BCL2, LINC01353, VPS13B, NPW, ANKRD13C-DT, DYRK4, UBE2J1, TEC, KLHL14, ZNF830, SVIL, DRAM1, AC233976.1, ENSG00000214439, ENSG00000254732, AC090630.1, ENSG00000265342, DBT,
SPIDR, RGS12, AL358473.1, TRAF4, MEIKIN, TMEM205, ENSG00000249334, AL357314.1, CCDC66, MPPE1, AC079336.1, RPN2, LSM2, IGLL1, AL158211.4, SYT17, AHCTF1, ENSG00000245904, PAM, KMT2C, MIR6071, AC135782.2, CORO6, SYAP1, UBE2L3,
KCNJ11, ENSG00000272277, SEMA3C, ENSG00000259060, PRCP, RPF2, NEMF, LPO, MRPL30, GLI1, CACNB4, CCDC34, EYA3, AC104662.2, MPZ, RPS15AP1, GPAM, ENSG00000268401, ZFPM1, MORC2, SMARCA4, SLC4A5, DCP1A, GPRC5C, CENPC,
ENSG00000254855, FKTN-AS1, MRPS27, LRRC51, AP001172.1, KLHDC10, DCAF5, ZNF581, PBX1, SHISA9, RNF167, TTYH2, LUC7L, SART1, MST1L, WDR81, SNORA57, TENT5C, NFE2L2, ENSG00000280991, LRRC42, ZBP1, CES2, PLPP1, ZDHHC2,
H2AC25, PKP2, ENSG00000231188, EMX2, EDRF1, MXD4, INO80C, MCEE, ENSG00000259475, BRPF3, CCDC47, MICA, LINC02352, OSGEPL1, IKZF2, TATDN3, TLR7, TRIM41, PCNP, ENSG00000258446, HECTD1, RTF2, DENR, DRC4, ZNF37A,
AC134043.2, POLD1, GIN1, CTDSPL2, KLF13, LTBP1, CLK1, ERO1A, MSH5-SAPCD1, EXOSC4, DYNLT1, RBM26, ENSG00000258830, SHISA5, ARAP2-AS1, AC097504.2, ENSG00000225642, ASH2L, SUGT1, SRM, ENSG00000237301, ENSG00000224372, CCDC59, TRIM37, EIF4G2,
LINC00970, ZNF782, LOC124902769, SCN4A, ZNF234, ENSG00000111780, DQX1, SP110, RPL24, PIK3R3, AC106037.3, TSEN2, PCAT7, SNX8, ENSG00000280987, HEATR5A-DT, ENSG00000272734, RNVU1-26, NAV2, WEE2-AS1, PLS3-AS1, HEXA, DKK2, GPKOW, ACSL1,
POLR3GL, UBE2B, AC008738.1, KRI1, PICART1, NDUFC1, ENSG00000257953, ADAP1, ENSG00000234928, HBD, MBP, TIMM44, ZNF230-DT, ZBTB18, SYT7, TRMT2A, P2RX5-TAX1BP3, PYCR1, DHX16, LNP1, NRP2, SENP2, RNU6-859P, PRIM1, ENSG00000271380,
APRT, AGO3, TK2, MIR6860, RNU6-927P, ANXA6, MAP3K3, ZNF383, DNAJC19, ARID3A, P2RY14, RN7SKP114, ENSG00000278896, PLBD2, H2BC5, UBN1, TMEM38A, ACBD5, CENPM, MAP3K7CL, RPS19, ENSG00000272800, ENSG00000268133, POFUT3, ENSG00000264920,
TOP2B, CFAP300, LACTB2-AS1, FCMR, RPL7, AC092336.1, HM13-AS1, ABHD4, EFNA1, AAGAB, SIRT6, UGP2, PTTG1IP, ENSG00000228144, AKNA, ENSG00000253217, PIK3R5, AL139099.1, YPEL5, OARD1, NABP1, WBP2, PIP4P1, TFEB, CXCR5,
WDPCP, ENSG00000217897, ANAPC5, PLEKHA8, COA6, KDM4B, RSL24D1, MRPL3, USP3, AC008705.2, RPRD1A, GLRX, ENSG00000240524, C6orf89, ENSG00000272931, HOOK2, TTBK2, FDPS, STAG3, AC016257.1, ARRB2, ATG4A, KLF6, MYO7B, PCMTD1,
AP001625.2, ENSG00000268870, RPL3, CD81, SIDT1, ADAMTS6, ZEB2, PPIE, PLLP, AC023389.1, PCED1A, LIFR, PPT2-EGFL8, SAPCD2, ZNF589, ENSG00000235181, NOL8, DNAJB4, SDCBP2, MIR9-1HG, ENSG00000245958, PTPRC, XRRA1, AKAP11, SCRN3,
SMPD1, ZNF831, LPP-AS2, ETFB, MIR4503, ENSG00000215067, SPAG5, SRSF7, PLAC8, LINC02901, RNU6ATAC, AC006026.3, RNY4, STAT3, ENSG00000268400, ZGPAT, CENPL, TSN, FGD2, AL158817.1, SMAD4, AREG, SYCN, AL390816.1, DNAJB5,
COX5A, NCDN, DERA, MIR1302-3, ATP5F1E, DPPA4P2, BBC3, PHACTR3, ENSG00000224467, RNF212B, SCYL2P1, POLE, SEMA6A-AS1, KCTD21-AS1, AP1S1, AC007881.2, ENSG00000232912, MIR223HG, SERPINI1, SEPHS1, ENSG00000260729, AL138831.2, IL10RB, METTL16, POU2AF1,
RPL8P5, CCDC192, RPL37, IDI2-AS1, COX14, SMG1, SNRPD1, NUDCD3, GALE, ENSG00000253266, RASGRP3, RNU6-884P, ENSG00000235280, SP2, BANF1, OPN3, ENSG00000253380, ENSG00000279721, EEPD1, NME1, ITGA4, LOC107985532, ABCA8, PRRG1, YAP1,
IFI35, HSP90AB1, LINC01089, DACT3-AS1, FZD2, CPT2, LBH, AL031280.1, GTF2A2, SLC25A23, LINC02739, CTSZ, SKP2, LINC01635, LINC03110, HCFC1, RNU6-1228P, SYNCRIP, SHROOM1, APOLD1, CLCN6, MAD2L2, FBRS, RIPK1, H2BC26,
ANKRD36, ZNF221, AC005355.1, ENSG00000273047, ZNF225-AS1, STMN1, PLPP6, CEP44, CSH2, RAB36, CUL2, KLKP1, LINC00885, GTSF1, HESX1, ZFX, KRTCAP2, EDEM2, C19orf38, ST13, HEATR1, RNU6-563P, ZNF436, DUSP6, GID8,
KLF16, PILRA, PPP1R12C, CELF1, F8, ENSG00000232603, NDUFV2, MAGEF1, MT-TN, EBF1, IAH1, AC087286.4, GPR19, SH3BP4, RNU6-611P, MCL1, C1QTNF1, FRA10AC1, PCDHB10, ENSG00000245750, PITPNB, EVL, ENSG00000231424, ENSG00000271855, PLOD2,
NSD3, MYRFL, ENSG00000255432, ENSG00000248884, FBXW8, ENSG00000249881, LINC02114, ENSG00000263709, AC005696.1, FAM13A, ATP6V1E2, GALM, ENSG00000232874, STARD7, ENSG00000271418, UBE2O, KIAA1958, FAM117B, GID4, SEPTIN7P13, HSD11B1, ABR, ENSG00000259747, SFXN4, MAGOH,
PMAIP1, PHF5A, ENSG00000279394, IGLV7-46, MTO1, CYB5B, ERC2, UNC5A, RN7SL473P, IGKV5-2, ZNF689, SCAMP1-AS1, LOC105376892, FMC1, MTND4LP24, MIR941-3, EVA1C, BLMH, NDUFV2-AS1, TTLL1, RNU6-735P, AC020558.2, FPR2, AC078880.1, ENSG00000204709,
AC092468.1, ENSG00000259953, CCDC93, RPL10, PLCL2, LIPT1, RHOB, SEZ6, ERBB2, ALDH9A1, ENSG00000273025, GXYLT1, ARHGAP24, SNX24, YJU2B, SIRT1, YDJC, PKD2L2, SOCS5, PLAU, AC108134.2, PECAM1, ATP6V0CP3, LOC105372725, FLI1,
DNTTIP1, LSG1, AKAP7, KMO, ADO, PXYLP1, PTBP1, CPVL, ADSL, BRD7P2, MIR6768, RPL36A, TFIP11, GINM1, UROS, MALSU1, TMEM243, LINC01762, MTREX, BORCS8, HINT1, ENSG00000227486, DDI2, TRAIP, KCNC3,
CIC, PPM1A, MAPK4, EMG1, RIN3, GSDMB, LHCGR, CABIN1, ENSG00000240216, SELENOP, AC087280.2, ENSG00000283352, SLC38A4-AS1, PABIR2, AC114956.1, GFOD1, FAM8A1, RAB30-DT, ZNF12, DYNLT2B, ENSG00000283138, IQCH, NCF4, ITGAL, CORO1C,
NRSN2, ENSG00000262097, KIAA1671, SLC9A5, ENSG00000176882, DDB2, ENSG00000268364, ENSG00000225549, PDIA4, RAD52, RO60, COQ10A, ABHD13, GALK2, CFAP96, ELOVL5, ZC3H18, ANK1, SMPD3, GATA4, ST6GAL1, LRCH3, ENSG00000228782, KLLN, RPL29P34,
STIP1, MIR941-2, COLEC11, RBM27, THUMPD3-AS1, COX5B, MCM3, MUC12-AS1, ENSG00000258256, ADD3, TRIM69, VPS13D, AL139412.1, UBE2M, TBC1D23, AP3D1, LAMTOR2, KRIT1, NCAPD2, SLC25A29, LOC124906209, ENSG00000273249, MIR5091, ENSG00000234281, FHL1,
COL9A2, DGKZ, CCAR2, CAPN12, AL031963.1, SNORA32, MRPL52, CCDC69, ENSG00000255507, CROCCP2, PTCD1, PARP8, UBQLN1, CNTN4, DESI1, TMEM39A, NPNT, TRAJ55, LINC02898, RASSF2, TMEM131L, AC044839.2, ENSG00000276784, VWA2, CLCN4,
ADA, BMP1, WDFY3, COASY, PIGO-AS1, NFKBIZ, SLC29A2, PDE4B, CLPTM1, ATP5MF-PTCD1, CITED2, FRG1, KIF20A, AC024267.3, AFF1, ARHGDIB, ZSWIM3, RHEX, ENSG00000238755, PSMD9, LINC00662, NF1, SBDS, SPAG4, LRTM1,
TMEM245, C19orf47, CFAP58, BCL2L13, CNOT8, DHRS13, AARSD1, CLEC16A, EMX2OS, DCTN6-DT, BACC1, COX8A, CYP4V2, DCAKD, THAP1, PUS10, CD40, GJC1, ANKMY1, THAP12, CCT7, RALGDS, ENSG00000233108, MYPN, HSPE1,
CYSLTR1, MITF, KCTD9, ZNF627, TGFB1I1, BFAR, EP400, CHD1, RMND5A, ENSG00000215838, TSEN15, ENSG00000249069, EXOC5, SASH1, ENSG00000108516, AL353651.1, MAST4, RPL22L1, TXNDC9, VOPP1, BTG1, RAPGEF2, LINC01449, RAB1A, SLC35F2,
KCNIP2-AS1, TTC28-AS1, NR3C1, SAMSN1, PEAK1, SLC44A3, PPP1R18, TNPO1, BBX, AGPAT2, AL590609.3, ENSG00000272617, CAMP, KDM4C, MDC1, ENDOU, FAIM, H1-10, GLYR1, VCPIP1, AC020909.3, ENSG00000279631, LOC102723834, ENSG00000237945, CD164,
TCF7, CINP, TLE4, TMEM209, MFN1, SNORA21, ALPL, PBLD, ENSG00000255104, STPG1, BRAP, RNU6-112P, CNKSR2, PKN2, LOC729998, CCDC32, RCAN3, RTCA, AC005740.4, ENSG00000269514, RNVU1-21, FILIP1, ENSG00000259380, AGFG1, LINC00707,
METTL14, ENSG00000255144, VMP1, SLX9, ZNF790, ERP27, CGGBP1, STPG2, TTC4, KIF20B, RPS27, DNAJB6, VRK3, HIST1H3B, SYMPK, ENSG00000255726, SCAMP1, GPR141, SP140L, GNG2, C20orf96, DPY19L2P2, TLE5, CYP4F36P, COPS2,
PSIP1, XAB2, EBAG9, AC111170.1, HERC3, LRP6, CAB39L, ENSG00000266296, DCAF7, ZNF549, CHRNA6, MIR6083, ALDH3A2, COX16, ENSG00000272195, GLT8D1, HMGXB3, ENSG00000228956, IQCH-AS1, VGLL4, SMIM14-DT, ENSG00000281311, LINC01315, GAS1RR, ZNF865,
ERCC1, TYRO3, C2orf42, STX7, CPB2-AS1, SPATA13, ENSG00000267375, RHOH, BATF, RPAP3, MTND3P13, GPANK1, PLK4, HMGN2, RN7SL446P, GGT1, MAPRE3, ANKRD36B, AKIRIN2, PACC1, CEBPZ, FRG1-DT, NUP43, AC034232.2, TRAPPC6A,
AC005540.1, CD72, AL360268.1, DDX47, EML2, ICE1, NUDT9, NSMCE3, TEX53, LOC105373223, ARPC4-TTLL3, ATIC, BCDIN3D-AS1, ENSG00000215790, MIR5087, ENSG00000273432, MIRLET7A1, NCOR1, ENSG00000262001, AC003092.1, CCDC85C, ARHGAP44, COXFA4, PSMC3, LINC03015,
SUSD1, NCBP2AS2, SMARCB1, PRKCSH, ATP6V1G2, DCTN2, NUF2, RANBP9, ENSG00000280671, TRAM1, RPL26, USP16, SLAMF7, ZC3H12D, GRHL3, GORASP2, BICRAL, VAMP8, ENSG00000243696, ZNF19, BCL2L11, APOL6, AC008799.2, USP31, TMX2-CTNND1,
RPS17, MED1, CENPF, SEPSECS, AL031665.2, MGST2, AC010997.3, ENSG00000234036, MIR4425, ENSG00000258186, ZMPSTE24, EIF2S2, TRIM11, EPB41L1, RPS14, STEEP1, RNU1-78P, HIBCH, SMCHD1, KLF5, RNU6-418P, CLUL1, GEN1, RNU6-1273P, DCAF11,
LOC105376314, TMCO1, C11orf98P3, P2RX5, MED13, JAK2, SETD1A, SHANK2, ENSG00000260148, ACVR1C, SLC1A4, RASSF1, FH, ALOX5AP, ARRDC2, ENSG00000279446, EXOC1, TMEM30A-DT, IFT140, SCAMP2, RN7SL418P, CNOT10, ENSG00000270748, SRGN, AL353622.2,
ENSG00000215447, ZNF577, FBLN7, PHF19, AL137060.3, ENSG00000256661, PPP2R5C, MIR22HG, YTHDF3, MED14, TUBA1C, USP51, DNAJC27-AS1, CLN6, CRBN, RPL35AP, DOK7, FHIP1A, BCAP29, PAWRP1, C18orf32, GPLD1, SH3TC2-DT, VTRNA1-2, LRRC23,
GGPS1, ENSG00000262879, AMN1, SLC9A6, RRP8, ENSG00000273341, NFKB1, FAF1, GPR132, ENSG00000270673, SFN, TAF1A-AS1, ERC1, LENG8-AS1, RSPH1, LINC01629, CHD9, CCT5, SNRPB2, ENSG00000186301, FAM117A, OTULIN, SNHG29, HARBI1, KIAA1217,
COMMD4, YARS1, CLCN7, KLHL28, POLR2B, OTUD1, KDM1B, PNKP, WDR83OS, NUP155, U62631.1, UNC93B5, STARD13, H2AC4, SLC24A4, DHX29, ADAT2, CRACR2A, CSRNP2, NT5C2, RSPH3, CYP46A1, RNASE6, ENSG00000272525, WASL,
SLC38A2, LINC00886, CLP1, NAALAD2, MIA2, ZNF547, SPTLC2, TUT4, AC034102.6, RNU6-369P, ZNF519, RN7SL444P, AL669970.2, SIRT3, PEMT, FAM234A, EFCAB6, ATP10D, FAN1, STAT2, RBM22, CCDC154, COPS7A, ENSG00000249112, EPG5,
BICD2, RPS16, PIK3AP1, LSM14B, NEMP2-DT, COQ7-DT, CWF19L2, TRIM55, AC091271.1, RPL36P10, RUNDC1, TBC1D10C, MRPL35, RPL18AP4, POLE3, DDX11-AS1, BTG2, ENSG00000264138, PRANCR, DAP3, MIR7845, NAGK, MIR3928, NDUFAF1, LOH12CR2,
HNRNPD, DOCK2, ZNF143, MPRIP, LINC01619, ENSG00000236591, ENSG00000223282, LINC02613, KIF9, AC092068.1, PPP1R10, ST20-MTHFS, ZNF57, ENSG00000253320, LCK, CFAP119, TBCB, L3MBTL3, AL035701.1, LMO7-AS1, AP3B1, RXRA, KLHL42, HEXB, FOXJ3,
SRSF10, RPS6KB1, ARL14EP, THNSL2, ADCY7, PLSCR1, FDFT1, STN1, DENND2D, BRIX1, ATP11B, GORASP1, RIC1, KIAA2013, ENSG00000233716, CIP2A, CAV1, RRAS, APBB2, SLFN12, PTPN13, MRPL24, MAGOH-DT, PFDN5, TMEM186,
RPS11, TERC, ENSG00000283241, KCTD20, ENSG00000253817, CCL4, RFX1, AC006487.2, USP39, HMMR, ENSG00000267737, ROGDI, RNF214, TIFA, NSUN4, BASP1, OAZ1, ENSG00000233456, STAP1, TRPV2, FAM107B, ENSG00000180172, AC036214.2, RAG1, ABRAXAS1P1,
TOM1L2, PPP2R1A, ARHGAP25, CDC42EP3, PUS1, POLI, IL17C, SEC62, ETFBKMT, ENSG00000244286, ENSG00000230593, TRAC, ENSG00000228265, FUNDC1, TGIF2-RAB5IF, CETN3-AS1, MCM7, LSM7, MYOM1, LY6E, SPEN, ENSG00000237797, HLA-E, ENSG00000182109, LOC124900452,
GBF1, ENSG00000223605, KIAA1586, GAB1, ENSG00000236869, ENSG00000267519, BTNL9, CDCA7L, ENSG00000235035, ZHX1, PKM, ENSG00000258924, SETD2, PYROXD1, TFR2, NPHS1, UBALD1, OXR1, CDC27, MST1, RPS24, HERC4, STT3B, USP53, SNORD49A,
ZFP3-DT, MYL6B, ENSG00000261471, ENSG00000281501, ENSG00000232725, KLF2-DT, C19orf53, ENSG00000276706, CPAMD8, N4BP1, CP, ENSG00000242073, HERC1, ENSG00000254692, RBL1, DHODH, RCC2, TTLL5, MOB1B, UBR7, TTC12, CSGALNACT2-DT, ACOT4, ENSG00000245261, MTRES1,
RNU6-1300P, RSRP1, CYP39A1, HES1, SAP30BP, MACROD1, CLEC7A, CTSC, ANXA11, AP4B1, DPM2, RNU6-752P, ZNF674, NUP62CL, DDIAS, TMEM60, RANBP2, SIK2, MCOLN1, EPM2A-DT, AC005342.1, MIR5684, ENSG00000251003, MIR4487, MCCC1,
AP000640.1, UTRN, TRIM59, BAZ2B, NLN, COX15, ABHD16A, PIN4, AC135012.1, AL034349.1, MED4, LRRC34, PYCARD, C1orf198, AOX1, MTA2, CFAP20DC, TMEM214, SNX20, ARHGEF2, WDR70, ATP1A1, ENSG00000228839, CDH19, TUBGCP3,
ZNF274, NDUFAF5, REEP6, CNOT1, CENPT, MKS1, RNU6-784P, LARP1, MEF2C-AS2, ENSG00000271040, SMIM9, ANKRD63, AC136475.7, C2orf76, AP001619.1, CFAP61, ENSG00000227540, CDKN1B, FAM185A, SIAH1, RALGAPB, TARS2, UBP1, WFDC3, ATP5MC3,
AF213884.3, LONP1, ZBTB1, SFMBT1, ENSG00000279250, LINC02389, FRS2, ZBTB37, OSBPL9, ZNF646, ENAM, SLEAR, MIR4638, RNASE11, PARP9, ENSG00000279119, KDM6A, SH3BGRL3, POC1B-GALNT4, RNF144B, COX6C, UBE2V2, TRPC6P5, ENSG00000263126, NRXN2,
ENSG00000170919, ENSG00000247324, RABGEF1, KLHL38, PRKCB, AZGP1P2, CIZ1, NME5, AL160291.1, DENND11, UBXN1, KCTD1, PCNX4, ZDHHC7, CSRP1, DLAT, PGD, PARS2, RNU6-89P, HDGF, LARS1, RASGRP2, HHEX, GSDME, DDX4,
EGF, SLC25A22, FADS3, PCNX2, ZNF91, ZNF24, GAS7, CFAP410, PCED1B, MYCBP2, ENSG00000283339, U2AF2, PHF11, MRPL39, SEC24A, POLG2, FAM228B, MME, ZNF101, ZNF165, POLR3C, GRAMD2B, EIPR1, ENSG00000254552, WDR93,
AL158832.1, H1-3, VLDLR, RAB11FIP1, LOC124908058, NDUFAF6, AL353708.1, AL138995.1, WDR36, MEIS2, MLLT10, ENSG00000267179, AC037487.2, RASGRP4, DNAAF10, POM121C, VAV3-AS1, PNPT1, UBE2F, SPP1, HEY2, AC001226.1, ENSG00000280304, WDR19, PEX6,
ENSG00000231441, CAMSAP2, SMIM45, CKAP2, AL355490.2, ABHD17A, COA5, PFDN4, TIPE1, VPS13C, AL355076.2, YBX1, RN7SL108P, DPH3, TTC19, CCDC102B, ENSG00000174840, TGILR, TCL1A, ECE2, DMPK, BLOC1S2, FBXO28, AC027031.2, AC009041.4,
ATM, TOMM20, DEF8, ENSG00000229989, ENSG00000220378, RPS26, ABITRAM, EML1, LINC02909, LINC01800, SLC25A4, OXSR1, TOM1, CD22, PFAS, CCDC24, CCDC107, BAD, RFC2, STX11, MECOM, TMC4, ENSG00000238048, ENSG00000273674, TBC1D2B,
SRP19, SNORD118, SNRNP35, AC005523.1, GPR79P, MTA3, KMT5A, DGAT2L6, EXTL3, ARID1B, AZGP1P1, ELOVL6, KPNB1-DT, MYBPC2, IFIT2, SLC35H1, EIF1AXP2, LOC101929269, LOC124904154, RNF41, ENSG00000259467, ENSG00000259115, NRBP2, MTLN, INPP5D,
UBXN4, ZNF836, MIR4795, UTP18, ENSG00000232480, PRRG2, DPH6, DNAJC1, MRPL27, ENSG00000267583, IGLV11-55, TMEM117, RHOBTB1, CFDP1, ZNF570, GPR180, LRRC20, LOC124902108, MIR4777, SETDB1, AC044802.2, BUB1B, AC023302.1, METTL21A, ENSG00000227775,
GCA, TXLNB, CYRIB, CGB2, CYP27A1, ZSCAN12, AC025580.3, UBE2F-SCLY, C12orf60, OGFRL1, ETS2, BNIP3P11, MZB1, XPO5, ZNF559-ZNF177, TOMM7, MIR7-3HG, ENSG00000196605, CNKSR3, TNFRSF17, RNU6-638P, RPL21P18, TNFRSF10A-DT, AC068831.6, PELP1,
ZNF516, UBAC2-AS1, C10orf95-AS1, PDCD1LG2, TINAGL1, RNA5SP243, PPCDC, RN7SL592P, BNIP3P39, RNF40, MIR3678, TSNARE1, PNPLA4, RNU6-565P, OBSCN, UQCC6, LINC03146, RCAN1, OAS1, SETD9, C12orf75, LINC02642, KDM2A, GABBR2, SUPT4H1,
IGLV3-12, ENSG00000227710, ZNF329, BRI3BP, RAB31, LINC02172, ZNF767P, NOL4L-DT, SLC25A11, C1RL, ERAP1, SMIM7, ENSG00000229539, ACTR3, ARL11, SNORD15A, AC104836.1, CRIP1, RNU5D-1, IGKV1-8, TKFC, HIVEP1, ENSG00000276428, KLHDC4, NUP214,
DNAH14, DENND5B-AS1, ENSG00000273269, ZNF407-AS1, GTF3C3, NUP58, XDH, LITAF, LOC101927377, ZSCAN31, ENSG00000213755, BTBD3, AP001189.4, SRRM5, ZFHX2, LRRIQ3, CSTF2, ENSG00000275942, RPL21P91, BFSP1, MIR1470, AC106028.4, DENND3-AS1, ENSG00000223546, EVI2A,
NAPG, SRPK2, ZMYM5, SPC24, H2BC14, AIMP2, ANKRD65, NUP42, TBCC, SLC39A10, KIF23, USP6NL, LY86, TAPBPL, RAB5A, DIAPH2, ICAM3, TNFRSF10A, ENSG00000259164, BCAT2, ZNF816, IRF2-DT, ZNF367, ENSG00000253981, RNF8,
UBL7-DT, UNC50, ZEB1-AS1, NEDD4, AL160004.1, TLN1, MYO9B, PFDN1, RNU4-47P, ATAD5, AC103952.1, HSPA14, BANK1, ENSG00000282996, LEPR, AFF4, LECT2, TMEM274P, MIR301B, NTMT2, SEPTIN7, PLPP3, DEPDC5, TAPT1, CLTA,
RPL7P12, SAILR, R3HDM2-DT, CNNM2, CEP104, HSH2D, CD48, ST3GAL1, NANOS3, TSPOAP1, SHF, RAB11B, ITPR2, SMG7, CRY2, SF3B1, RER1, RPS3A, GTPBP4, CAP1, COPS8, AC006460.1, B3GALT6, SQSTM1, PGK1,
GCN1, AGK-DT, WASHC2C, SEC23B, FUBP1, CRTC3, FSTL3, SPRED2, ENSG00000261635, GLRX5, SGCA, TMEM120B, HELQ, DOCK9, ENSG00000254730, KCNK1, MS4A14, AL513314.1, SS18, DGUOK, KARS1, TOR1B, LDLRAD4, TENT4A, MROH8,
LOC122526780, ZNF235, DNAJB12, ITFG2, PSMD6, GPER1, SF3B3, ASPHD2, SMIM26, TRAPPC9, INTS11, ENSG00000226396, ENSG00000265118, CTPS2, PIH1D2, SMC1A, ENSG00000272172, COL1A1, ENSG00000271192, FAM133B, MAPK12, ENSG00000280893, CD70, MAPRE2, NDUFS1,
VPS53, AC084864.1, MRPL51, DDR1, LINC01366, LINC02981, WWOX, KIAA0753, ENSG00000226644, SPESP1, ARRDC3, PARVB, PLXDC1, ENSG00000230641, CYB5D2, NEURL1-AS1, NIN, AP3M2, METTL3, DSTYK, RPL21P92, SNX25, RAD9B, MYBPH, COPB1,
AC093503.1, CHCHD5, AC111152.2, IFNG, GIHCG, AP000255.1, SUGT1P4-STRA6LP, MVP, PIGV, EIF4A1, LONRF1, B3GNT7, LINC02052, NFKBIE, USP24, TOP1MT, NAPA, TIMM23, ENSG00000233644, MYO6, MDS2, LZIC, PITPNC1, PTPN7, ZNF706,
SEMA4A, AL355001.2, PCM1, CENPP, LTBP3, THRAP3, ENSG00000224032, ENSG00000256377, CENPO, PYCR3, KDM5C, RAB3D, AC011445.2, PUM1, MAST2, GNAI3, PAX6, TYW3, NME6, APBB3, BAALC, BTF3, PIK3IP1, FANCA, ENSG00000272663,
PRKAR2B, SHLD3, VAV1, HNRNPA0, SPAG8, KCTD15, THBS3-AS1, MALT1, GDPD1, AC104667.1, SBNO2, MRPL53, LOC101927344, TUFM, CD86, TSHZ1, PGBD4, ENSG00000272645, CHI3L2, ARL6IP5, RFTN1, MTMR9LP, ENSG00000259013, SLC43A3, RINT1,
MANEA, RN7SKP134, ZC3H13, MIA3, VARS2, BCL2L12, PIK3R6, MRTFA, NLRP10, ALDH16A1, ITGB1, CLDND1, SMAD5, ZNF850-DT, RDUR, FHOD1, SNORD43, ING3, AL445685.1, HOXB3, ARL15, LINC02716, SNHG7, LINC02453, U47924.2,
ENSG00000280649, ENSG00000256100, FBXO41, ERCC6L2, ITPKC, DHX9, TXNDC16, LOC101927661, IGF1, FZR1, FKBP5, STK10, CDCA7, ZNF484, TM9SF2, SPIN2B, NDC1, ABI1, ENSG00000230530, FKBP15, MALAT1, PPM1L, ENSG00000267432, NPAT, ENSG00000218512,
BABAM1, RSPRY1, RPL37P25, ENSG00000258168, TIAM2, TRAJ35, AC073283.2, KANSL3, IPO7, AP001496.1, AC087239.1, CFAP97, EGLN2, CCDC187, ENSG00000260572, ENSG00000238287, NDRG2, ENSG00000257800, FAM220A, SYTL2, OSBPL11, AC104123.1, EBNA1BP2, PCDH9, AC105137.2,
MIR3679, SUPT7L, CEP97, TMEM131, AP1M1, BLOC1S3, LPCAT1, FAAP20, NXN, AC006449.2, MYB, LINC01013, CPT1A, FAM111A, ZC3H12A, RAD54L, RPS6KL1, NALCN, RNF126, TLR4, GNA12, MCPH1-DT, TTI2, CASP8, MNAT1,
FGF1, AC109462.1, ENSG00000242925, MRPL11, EPRS1, PSMA6, ENPP1, CRACDL, PPIB, ABCA9, EML4-AS1, CARD16, PPP1R11, WDHD1, APEX1, GRB2, ENSG00000233246, RPS15A, ENSG00000259238, MAP7D3, SETD5, KCNK10, ENSG00000234568, UBE2R2, CCR6,
PRKD2, COL7A1, PPP1R37, AC016168.1, BCAR3, NEDD8-MDP1, ARHGAP15, RARRES1, SSR3, GORAB-AS1, ABCG1, WDR62, AGBL3, RPRD1B, KCMF1, HSPB3, PSMD10, LOC124904478, GPR160, MRPL22, ENSG00000273184, AL627171.1, COMMD5, TP53TG5, SUB1
